# mitochondrial membrane (GO:0031966)

Organism: Mus musculus
Source: miEAA, GO Annotations indirect mature

microRNAs (131):
mmu-miR-758-3p, mmu-miR-195a-5p, mmu-miR-15b-5p, mmu-miR-7b-5p, mmu-miR-495-3p, mmu-miR-3062-5p, mmu-miR-466a-5p, mmu-miR-3971, mmu-miR-1198-5p, mmu-miR-1199-5p, mmu-miR-30d-5p, mmu-miR-503-5p, mmu-miR-10a-5p, mmu-miR-883b-3p, mmu-miR-3074-1-3p, mmu-miR-5104, mmu-miR-466p-5p, mmu-miR-3074-2-3p, mmu-miR-466f, mmu-miR-204-5p, mmu-miR-3473a, mmu-miR-23a-3p, mmu-miR-665-3p, mmu-miR-34b-5p, mmu-miR-741-3p,
mmu-miR-883a-3p, mmu-miR-181a-5p, mmu-miR-669j, mmu-miR-374c-5p, mmu-miR-1966-5p, mmu-miR-3473c, mmu-miR-669n, mmu-miR-873a-5p, mmu-miR-511-3p, mmu-miR-30b-5p, mmu-miR-3105-3p, mmu-miR-466e-5p, mmu-miR-384-5p, mmu-miR-205-5p, mmu-miR-697, mmu-miR-133a-3p, mmu-miR-1904, mmu-miR-340-5p, mmu-miR-10b-5p, mmu-miR-181b-5p, mmu-miR-329-3p, mmu-miR-9-5p, mmu-miR-224-5p, mmu-miR-1b-5p, mmu-miR-15a-5p,
mmu-miR-3067-5p, mmu-miR-694, mmu-miR-669f-3p, mmu-miR-3470a, mmu-miR-706, mmu-miR-497a-5p, mmu-miR-1952, mmu-miR-425-5p, mmu-miR-30a-5p, mmu-miR-291a-5p, mmu-miR-1933-3p, mmu-miR-3098-3p, mmu-miR-1943-5p, mmu-miR-669i, mmu-miR-466k, mmu-miR-155-5p, mmu-miR-210-5p, mmu-miR-125b-5p, mmu-miR-5098, mmu-miR-19a-3p, mmu-miR-339-5p, mmu-miR-410-3p, mmu-miR-449a-5p, mmu-miR-1906, mmu-miR-29b-3p,
mmu-miR-466i-3p, mmu-miR-677-5p, mmu-miR-3961, mmu-miR-27a-3p, mmu-miR-24-3p, mmu-miR-19b-3p, mmu-miR-709, mmu-miR-216b-5p, mmu-miR-185-5p, mmu-miR-3063-3p, mmu-miR-362-3p, mmu-miR-448-3p, mmu-miR-26a-5p, mmu-miR-1192, mmu-miR-466d-5p, mmu-miR-875-3p, mmu-miR-1896, mmu-miR-466i-5p, mmu-miR-34a-5p, mmu-miR-297a-5p, mmu-miR-1955-3p, mmu-miR-30e-5p, mmu-miR-1187, mmu-miR-467f, mmu-miR-122-5p,
mmu-miR-541-5p, mmu-miR-221-3p, mmu-miR-882, mmu-miR-669k-3p, mmu-miR-362-5p, mmu-miR-124-3p, mmu-miR-149-5p, mmu-miR-324-3p, mmu-miR-429-3p, mmu-miR-1195, mmu-miR-669h-3p, mmu-miR-3082-3p, mmu-miR-17-5p, mmu-miR-218-5p, mmu-miR-16-5p, mmu-miR-1a-3p, mmu-miR-466f-3p, mmu-miR-129-5p, mmu-miR-291b-5p, mmu-miR-344e-3p, mmu-miR-574-5p, mmu-miR-3089-5p, mmu-miR-590-3p, mmu-miR-467a-5p, mmu-miR-568,
mmu-miR-466l-5p, mmu-miR-210-3p, mmu-miR-1933-5p, mmu-miR-804, mmu-miR-344d-3p, mmu-miR-30c-5p
